# PE(20:2(11Z,14Z)/18:3(9Z,12Z,15Z))

Organism: Homo sapiens
Source: Harmonizome dataset HMDB Metabolites of Enzymes
Set type: metabolite
Association: protein-metabolite associations by manual literature curation
Measurement: association by literature curation

Genes (42):
PLA2G4B ATP11C PLTP NAPEPLD PLSCR5 PEBP1 PLA2G2F ATP11A CEPT1 PLD2 ABHD4 PLD4 PLA2G10 PLSCR1 ATP8B2 PISD PLA2G2D ATP8B4 ATP8A1 PLA2G5 ATP10A PLD1 SELENOI PLA2G1B PEMT
ATP11B ATP8B3 PEBP4 PLA2G4A ATP10B PLD3 ATP10D ATP8B1 PLA2G3 PLSCR4 PLSCR2 ATP8A2 PLA2G2E ATP9A PLA2G6 PLSCR3 PLA2G12B

Link: http://www.hmdb.ca/metabolites/HMDB09293
